Organism: Homo sapiens
Source: Gene Ontology annotations
Aspect: biological process
Further genes annotated only to more specific terms: 2710
Evidence codes: IEA electronic annotation

Genes annotated directly (1):
- PRDM1 (PR/SET domain 1): involved in, IEA

GO term: cellular developmental process
A biological process whose specific outcome is the progression of a cell over time from an initial condition to a later condition.
Identifier: GO:0048869
Parent terms: is a cellular process; is a developmental process
Child terms with annotated genes: cell fate specification (54); cell fate determination (20); programmed cell death involved in cell development (2); cell differentiation (2706); cell dedifferentiation (6); cell fate commitment (164); cell development (1700); cell maturation (112)
